phagocytosis (GO:0006909)
Rattus norvegicus, miEAA, GO Annotations indirect mature

microRNAs (6):
rno-miR-124-3p, rno-miR-181c-5p, rno-miR-199a-5p, rno-miR-27a-3p, rno-miR-29b-3p, rno-miR-34a-5p
